Organism: Homo sapiens
Source: DISEASES (Jensen lab), knowledge channel; confidence from 1 to 5

Genes annotated directly: confidence 5, MedlinePlus | confidence 4, UniProtKB-KW (18):
DLX3, MMP20, WDR72, ACP4, LAMB3, ITGB6, RELT, KLK4, SLC24A4, AMTN, ODAPH, GPR68, SACK1H, ENAM, SP6, AMBN, AMELX, FAM20A

Genes annotated directly: confidence 4, UniProtKB-KW (7):
- SLC13A5 (solute carrier family 13 member 5)
- CNNM4 (cyclin and CBS domain divalent metal cation transport mediator 4)
- LTBP3 (latent transforming growth factor beta binding protein 3)
- SLC10A7 (solute carrier family 10 member 7)
- PEX1 (peroxisomal biogenesis factor 1)
- PEX6 (peroxisomal biogenesis factor 6)
- ROGDI (rogdi atypical leucine zipper)

Genes annotated directly: confidence 5, MedlinePlus (7):
ARHGAP6, COL17A1, COL7A1, DSPP, KLF14, LAMA3, LAMC2

Further genes annotated to more specific terms (18):
EDAR, FGF10, POLR3A, POLR3B, EDARADD, FGFR2, FGFR3, ANKRD11, WNT10A, GJA1, EVC, NFKBIA, FLNB, CDH1, CTNND1, IKBKG, EDA, EVC2

Term: tooth disease
A mouth disease located in the teeth.
Identifier: DOID:1091
Synonyms: teeth disease; tooth diseases
Parent terms: is a mouth disease; is a Stomatognathic Diseases
Child terms with annotated genes: teeth hard tissue disease (31); dentinogenesis imperfecta (1); Tooth Abnormalities (50)
